androgenic alopecia
Rattus norvegicus, Alliance of Genome Resources disease annotations

An alopecia that is characterized by M-shaped hair line recession and thinning of hair at the crown of the head in males.

Identifier: DOID:0050801
Synonyms: alopecia androgenetica, male pattern baldness; androgenetic alopecia
Parent terms: is a alopecia
Evidence codes: IEA electronic annotation

Associated genes (1):
- Ar (androgen receptor): implicated via orthology, IEA based on AR (Hsa)
